# GST C

Organism: Homo sapiens
Source: Enrichr library Pfam InterPro Domains
Set type: genes whose proteins contain a domain or belong to a family
Resource: ftp://ftp.ebi.ac.uk/pub/databases/interpro/

Genes (23):
EEF1E1, EEF1G, GDAP1, GSTA1, GSTA2, GSTA3, GSTA4, GSTA5, GSTM1, GSTM2, GSTM3, GSTM4, GSTM5, GSTO1, GSTP1, GSTT1, GSTT2B, GSTZ1, IPR004046, MARS1, PGDS, PTGES2, VARS1
